# ZGLP1 (zinc finger GATA like protein 1)

Organism: Homo sapiens
Source: ChEA3 tissue library, circulatory
Content: genes co-expressed with the factor in samples of this tissue

Co-expressed genes (300):
TEPSIN, SLC4A11, PCSK4, RP11-34P13.15, TMEM86B, FRS3, CBARP, SCNN1D, CEL, LMTK3, C11orf91, HSD17B1P1, MGAT5B, DUX4L50, KIF28P, ALOX12, SLC9A5, CCDC183, TSPEAR, CCDC154, CYSRT1, DNASE1L2, AC112497.1, MMP25, TSNAXIP1,
ASIC3, URAHP, KAT2A, RP4-669L17.8, FAM3D, SPACDR, INCA1, ABCG4, GDF1, AC018755.16, UCN, CMTM1, MADCAM1, DUSP8P5, ANKRD23, CTD-2135J3.4, SH3GL1P3, COL11A2, RP11-178C3.8, GPAA1P1, SAMD10, FAM53A, NYAP1, F8A2, VPS9D1,
CTXN1, MIR1199, C19orf81, SOX15, TSC22D4, INPP5J, HOXB8, FOXA1, VPS37D, RP11-34P13.16, CFAP184, PHOSPHO1, SAP25, SLC45A1, RP11-599B13.6, TRIM74, HCFC1R1, CARD9, NDOR1, TMEM240, BORCS6, HYAL3, GDPD3, KIFC2, KRTAP5-2,
CLDN15, RP11-302M6.4, RP11-793H13.10, LOC440461, ARMC7, PLPPR3, CHAD, CFAP119, ADAT3, LRRC20, HBQ1, RAPGEFL1, TMCC2, ZNF775, RNF208, SAXO4, DNAAF19, GLI4, ZNF837, MOSPD3, ZNF653, TRIM46, MED25, HSD17B1, AC129492.1,
CTA-963H5.5, HGS, PPP1R35, ZNF444, SPHK2, BORCS8-MEF2B, MYPOP, GRN, FAM131C, CCDC188, RP11-100G15.7, SNORC, SUMO2P17, OXLD1, CDK2AP2P2, RP11-290H9.2, TBC1D3D, RHPN1, ZNF524, ZDHHC8, RHBDF2, EFNA3, RHBDD3, IGSF23, RP13-104F24.3,
FBXW9, KIF12, TMEM74B, RP11-274B21.4, PHC1P1, LPAR2, PEX11G, RGS19, C1orf35, GNB3, TMPRSS6, ZNF692, MEF2B, PVRIG2P, RP11-274B21.3, C17orf100, CCDC106, KLHL17, OR10AC1, ACBD4, TRBJ2-7, ATG4B, PIGZ, SH2B1, LTB4R2,
CACNB1, ENGASE, ACSF2, LCN6, HES7, JMJD7, ZNF446, LRRC75B, GGN, IMPDH1P10, ADAMTS13, LMNTD2, CERS1, ZNF580, DTX2P1, ELMO3, FBXL9P, DAGLA, TUBG2, TBC1D3, ABHD16B, MAP3K10, METTL25B, HDAC10, FBF1,
NEURL4, AP5Z1, RELL2, CPTP, TMEM259, AC005077.14, SLC26A11, RP11-632K20.6, FCHO1, INPP5E, IQSEC3P1, LRCH4, SNRNP70, TAFAZZIN, ELFN2, CAMTA2, SIRT6, RP11-460N20.3, GGT1, OSBPL7, CHMP6, RAB5C, ABHD8, RP11-434D2.10, HOXB6,
TBKBP1, RP11-565P22.6, DXO, ZNF768, LRRC71, FAM229A, HOXB5, ZNF628, FAM171A2, TMEM175, HEXD, ESS2, RFNG, SPATA20, RHBDL1, TNFSF12, COL27A1, AC003682.17, TRABD, CLMB, INO80B, NLGN2, PCGF2, CLEC4GP1, PPP1R12C,
RP11-229P13.27, RP11-216L13.17, RP11-989E6.13, SHARPIN, REEP6, GOLGA8K, FAM167B, SLC25A35, HCG4P3, TSPY5P, SLC33A2, TH, NANOS3, LCAT, XKR8, LL0XNC01-240C2.1, TPBGL, GMIP, HID1, ANO7, SPINDOC, SGSH, PPCDC, UBALD1, ATP6V0A4,
SLC16A13, LMTK1, SAPCD1, TMEM161A, ZNHIT2, TRPV4, MEN1, AC004837.3, TMX2-CTNND1, TCF15, NPIPB11, SNAPC4, AC132008.1, THAP8, RGS11, ODAD3, GAMT, STX16-NPEPL1, KRTAP5-1, COMTD1, HSD11B1L, GJD3, ZNF865, ARRDC1, PAOX,
PEX14, SELENOO, CC2D1A, MCOLN1, NADK, ARHGAP39, LLNLF-173C4.2, KRT19, MINK1, ZBTB45, TNFRSF6B, ENKD1, ZNF205, ZNF575, ACADVL, EPOR, RP4-583P15.15, TPRN, HEXIM2, RAI1, TMEM102, RP4-669P10.19, ZNF341, IGLV1-51, HPCAL1
